# ZNF619 human tf ARCHS4 coexpression

Organism: Homo sapiens
Source: Enrichr library ARCHS4 TFs Coexp
Set type: genes whose expression correlates most with the named gene across public RNA-seq samples
Resource: http://amp.pharm.mssm.edu/archs4

Genes (299):
C2orf92, ST13P11, SDCCAG8, CA5A, CLBA1, TARS2, ADAMTSL3, SPATA31A7, PCDHGA8, AL354828.2, EFHB, LGSN, CFAP119, FUT1, GLIPR1L2, TNRC6B, ADGRD2, ATP1A4, CHRNA7, LRRC37A13P, NOTO, EIF3EP2, SCN11A, ZNF684, CFAP92,
LYRM7, CRYBB2P1, C4orf36, SPATA31G1, AFG2A, MAGEB10, VENTXP4, AL049794.1, NPAP1, CTC-543D15.1, RP11-208P4.1, ZNF713, RP11-1016B18.1, TPTE2P2, TNRC18P2, MTFMT, TSSC2, CCDC38, MYCBPAP, GVQW1, GABPB2, RILPL1, FBXL8, EIF2S2P4, CATIP,
ZNF37A, GK5, NEK5, PGBD4, COX18, SLC25A45, RP11-111M22.2, ZNF280D, PPP5D1P, MORN3, ZNF382, PSMD4, KB-1980E6.2, KIR3DX1, ZNF785, SRGAP3, RP11-749H20.3, ZNF333, HOGA1, HMGB1P39, CHST12, ASPA, CRLF3, AC156455.2, CCDC158,
ZNF18, MRLN, P2RX5-TAX1BP3, ZNF114, LRRTM3, PDE4C, ACOXL, CCDC184, PHF14, DFFBP1, COX6B2, BORCS8, DTWD1, FAM74A4, STOML1, DNAJC24, ZNF674, GPR82, AC004019.10, MGAT4C, TMPRSS11BNL, RP11-252A24.2, CYSLTR1, MOGAT3, RP11-286N22.8,
CTC-281F24.3, CTD-2521M24.4, HCAR1, IZUMO2, RP11-455G16.1, NOS2P3, MANSC1, RP11-169L17.3, FAM228B, SLC30A2, OPRM1, C12orf43, FAR2P3, ZNF969P, TMEM105, ARK2C, TPT1P2, ZNF827, ZNF506, AP1S3, LINC02898, STK32A, OLA1P3, KIF6, ZNF791,
C2orf81, OTP, FAM9B, BAZ2B, ARHGAP22, EXOSC6, ZFHX2, CNBD2, CHAF1B, LRRC36, AC011295.1, RP4-738P11.4, ZNF850, FAM120A2P, TCAF2, CTD-2012J19.2, FAM221A, ASB3, XAGE5, AP006285.2, GPR137C, OR7E94P, NUGGC, ACTG1P9, ZNF550,
USP33, ERCC5, ANKRD30B, EFCAB3, DOCK8-AS1, CARM1LP, GALR1, CRYGN, ZNF665, GDAP1, CTB-134H23.3, LDHAL6CP, PCDHGA6, ZNF891, TMEM192, TSLIG3C, RP11-15G8.1, CRCP, AC008072.1, KB-1090H4.2, AC005086.3, MKRN9P, SPATA6L, RGS9, GLB1L3,
RRN3P1, RSU1P2, ZNF793, GIMAP3P, ASB18, MAB21L3, RP11-44F14.1, RP11-74M13.4, RAD51D, GTF2IP7, RP11-484L7.2, GRIN2D, RP11-386I23.1, CNR2, C1orf167, OR7D2, HYKK, C17orf75, ZBTB8B, DMAC1P1, DMAC2L, SLC14A2, MAS1, FTO, RP1-76C18.1,
IZUMO1, TSGA13, SFT2D2, SLFN12L, CHD9, ABCB9, CACUL1, RP5-1000K24.2, RP11-586D19.1, STX8, WDR97, LINC03042, STRN3, ZNF716, TMEM266, ANKLE1, C5AR2, KRTAP9-6, ZNF667, MTND4P30, CEP290, SOX3, GNRHR2, AMD1P4, YWHAQP5,
RP11-213G2.5, NAP1L6P, ACKR2, CCDC144A, SLC22A25, ZNF774, MCF2L2, ACBD7, TVP23C, CCDC122, DYNAP, HELB, POLN, GSTO2, RP11-791G16.2, CATSPER2, RP11-82H13.2, ELMOD3, CATSPERG, RP11-307A17.2, AC005176.2, PCBD2, SH2D6, OR13I1P, TWF1P1,
AP4S1, USHBP1, RP11-270M14.1, TMEM134, ANO8, C2CD3, ZNF213, PTGES3L, RP11-515E23.1, ZNF470, TMEM116, CYB5R5, OLAH, SGK3, ABC7-42404400C24.1, HTN1, POU5F2, CHRNB4, TMEM213, GEMIN6, KCTD19, CFAP69, DDHD1, CATSPERB, CD300LD,
NXNL2, ZBTB8A, PKD1L2, TSPAN10, AP005901.1, CMB9-22P13.1, AP006285.1, CFAP97D1, AC110926.4, F2RL3, NPIPA7, RP11-578O24.2, GYG2P1, EFCAB11, HERC2P8, PCDHB19P, SEC14L4, ZNF562, ZNHIT3, USP49, NPFFR1, ALG14, LYPD5, ZSWIM1
